Organism: Homo sapiens
Source: Enrichr library Jensen COMPARTMENTS
Set type: proteins located in a subcellular compartment
Resource: http://compartments.jensenlab.org/

Genes (79):
ABCB1, ABCC1, ABCC3, AKT1, ATF4, AWAT1, BCL2, CAT, CDON, CHCHD4, CTH, CYP2E1, DECR1, DGAT2, DLD, EBF2, EBP, GCLC, GCLM, GCSH, GGT1, GGT2P, GLO1, GLRX3, GSK3A,
GSR, GSS, GSTA1, GSTA2, GSTA4, GSTP1, GSX1, GSX2, HAGH, HMOX1, HPGDS, HSP90AB1, HSPA5, ICAM1, IGFBP7, JUN, KEAP1, KLF2, LPIN1, MAF, MAFG, MMAA, MNT, MOGS, MT1X,
MTF1, MVP, NFE2L1, NFE2L2, NKRF, NQO1, NRF1, PAQR7, PDS5B, PLIN5, PPRC1, PTGDS, RELA, SIRT2, SKIL, SLC30A1, SLC30A2, SLC3A2, SLC7A11, SLC7A5, SMOC1, SOD1, STAB2, SUMF2, TMEM37,
TNF, TP53, TXN2, TXNRD1

Set: glutamate-cysteine ligase complex
